cnot7
Homo sapiens, Harmonizome dataset GeneRIF Biological Term Annotations

CCR4-NOT transcription complex, subunit 7. The protein encoded by this gene binds to an anti-proliferative protein, B-cell translocation protein 1, which negatively regulates cell proliferation. Binding of the two proteins, which is driven by phosphorylation of the anti-proliferative protein, causes signaling events in cell division that lead to changes in cell proliferation associated with cell-cell contact. The encoded protein downregulates the innate immune response and therefore provides a therapeutic target for enhancing its antimicrobial activity against foreign agents. Alternate splicing of this gene results in two transcript variants encoding different isoforms. [provided by RefSeq, Sep 2014] (NCBI Entrez Gene Database, 29883)

Set type: biological term
Association: gene-biological term associations from literature-supported statements describing functions of genes
Measurement: association by literature curation

Genes (2):
CNOT7, CNOT8
